GO term: TFIIH-class transcription factor complex binding
Species: Xenopus tropicalis
Database: Gene Ontology annotations
Description: Binding to a general RNA polymerase II transcription factor belonging to the TFIIH complex, one of the factors involved in formation of the preinitiation complex (PIC) by RNA polymerase II.
Identifier: GO:0001097
Synonyms: TFIIH-class transcription factor binding
Parent terms: is a RNA polymerase II general transcription initiation factor binding
Aspect: molecular function
Evidence codes: IBA biological aspect of ancestor

Genes annotated directly (1):
- gtf2e2 (general transcription factor IIE subunit 2): contributes to, IBA
